# RNA catabolic process

Organism: Xenopus tropicalis
Source: Gene Ontology annotations
Aspect: biological process
Evidence codes: IBA biological aspect of ancestor; IEA electronic annotation; ISS sequence or structural similarity

The chemical reactions and pathways resulting in the breakdown of RNA, ribonucleic acid, one of the two main type of nucleic acid, consisting of a long, unbranched macromolecule formed from ribonucleotides joined in 3',5'-phosphodiester linkage.

Genes annotated directly (4):
- mtrex (Mtr4 exosome RNA helicase): acts upstream of or within, IEA | involved in, IBA
- rnaseh2b (ribonuclease H2 subunit B): acts upstream of or within, ISS | involved in, IBA
- rnaseh2c (ribonuclease H2 subunit C): acts upstream of or within, IEA | involved in, IBA
- rnaset2 (ribonuclease T2): acts upstream of or within, IEA | involved in, IBA

Genes annotated directly: acts upstream of or within, IEA (8):
dis3l, dis3l2, exosc5, exosc8, rnaseh2a, skic2, skic3, tent4b

Further genes annotated to more specific terms (82):
angel1, angel2, c1qbp, cnot1, cnot2, cnot3, cnot6l, cnot8, ctif, cuta, dcp1a, dcp1b, dcp2, dcps, dhx34, dis3, dxo, edc3, edc4, exosc10, exosc2, exosc3, exosc4, exosc6, exosc7,
exosc9, fen1, ints12, ints13, ints14, ints6, ints6l, ints9, LOC100493932, lsm1, lsm4, lsm7, mrto4, nbas, ncbp1, noct, nsun4, nudt16, pabpn1l, pan2, pan3, parn, patl1, patl2, pelo,
pnpt1, pnrc2, pym1, rc3h1, rida, rnaseh1, samd4b, skic8, smg1, smg5, smg6, smg7, smg8, smg9, snd1, tut1, tut4, tut7, upf1, upf2, upf3a, upf3b, wdr82, XB5726464, xrn1,
xrn2, zcchc7, zfp36, zfp36l1, zfp36l2, zfp36l2l, zfp36l2l.2

Identifier: GO:0006401
Synonyms: RNA breakdown; RNA catabolism; RNA degradation
Parent terms: is a RNA metabolic process; is a nucleic acid catabolic process
Child terms with annotated genes: mitochondrial RNA catabolic process (3); mRNA catabolic process (76); miRNA catabolic process (1); rRNA catabolic process (9); snRNA catabolic process (2); sno(s)RNA catabolic process (4); tRNA decay (7); DNA replication, removal of RNA primer (3); polyadenylation-dependent RNA catabolic process (1); RNA surveillance (19); CUT catabolic process (5); lncRNA catabolic process (1)
